microRNA set: L-proline import across plasma membrane (GO:1904271)
Species: Homo sapiens
Database: miEAA, GO Annotations indirect mature

microRNAs (89):
- hsa-miR-4429
- hsa-miR-4295
- hsa-miR-7158-3p
- hsa-miR-301a-3p
- hsa-miR-1825
- hsa-miR-181d-5p
- hsa-miR-193b-3p
- hsa-miR-130a-3p
- hsa-miR-9-3p
- hsa-miR-148a-3p
- hsa-miR-181b-5p
- hsa-miR-8081
- hsa-miR-19a-3p
- hsa-miR-4731-3p
- hsa-miR-320c
- hsa-miR-181c-5p
- hsa-miR-101-3p
- hsa-miR-3161
- hsa-miR-8064
- hsa-miR-335-5p
- hsa-miR-4515
- hsa-miR-3074-5p
- hsa-miR-320a-3p
- hsa-miR-6878-3p
- hsa-miR-16-5p
- hsa-miR-340-5p
- hsa-miR-4474-3p
- hsa-miR-454-3p
- hsa-miR-5590-3p
- hsa-miR-199b-5p
- hsa-miR-148b-3p
- hsa-miR-4642
- hsa-miR-1245b-3p
- hsa-miR-4789-5p
- hsa-miR-548p
- hsa-miR-18a-3p
- hsa-miR-4450
- hsa-miR-4699-3p
- hsa-miR-4711-5p
- hsa-miR-381-3p
- hsa-miR-3912-5p
- hsa-miR-4801
- hsa-miR-6857-3p
- hsa-miR-599
- hsa-miR-6891-3p
- hsa-miR-199a-5p
- hsa-miR-7702
- hsa-miR-30a-5p
- hsa-miR-3666
- hsa-miR-1228-3p
- hsa-miR-487a-5p
- hsa-miR-142-5p
- hsa-miR-6744-3p
- hsa-miR-1269b
- hsa-let-7e-5p
- hsa-miR-4646-3p
- hsa-miR-301b-3p
- hsa-miR-320d
- hsa-miR-203b-3p
- hsa-miR-320b
- hsa-miR-3145-3p
- hsa-let-7b-5p
- hsa-miR-152-3p
- hsa-miR-4740-5p
- hsa-miR-4682
- hsa-miR-130b-3p
- hsa-miR-181a-5p
- hsa-miR-300
- hsa-miR-19b-3p
- hsa-miR-1288-3p
- hsa-miR-4757-5p
- hsa-miR-124-3p
- hsa-miR-1296-3p
- hsa-miR-548at-5p
- hsa-miR-455-3p
- hsa-miR-212-3p
- hsa-miR-3613-3p
- hsa-miR-670-3p
- hsa-miR-6857-5p
- hsa-miR-487b-5p
- hsa-miR-26a-5p
- hsa-miR-132-3p
- hsa-miR-6072
- hsa-miR-491-5p
- hsa-miR-2355-3p
- hsa-miR-1269a
- hsa-miR-194-3p
- hsa-miR-4704-5p
- hsa-miR-26b-5p
